# regulation of vascular permeability

Organism: Gallus gallus
Source: Gene Ontology annotations
Aspect: biological process
Evidence codes: IBA biological aspect of ancestor; IEA electronic annotation

Any process that modulates the extent to which blood vessels can be pervaded by fluid.

Genes annotated directly (4):
- PLVAP (plasmalemma vesicle associated protein): involved in, IBA
- BCR (BCR activator of RhoGEF and GTPase): involved in, IEA
- CDH5 (cadherin 5): involved in, IEA
- HRH1 (histamine receptor H1): involved in, IEA

Further genes annotated to more specific terms (12):
FERMT2, F1NKG5, VEGFA, TJP3, CLDN5, TJP1, A0A8V0ZHG0, TJP2, SLIT2, BMP6, TRPV4, PDE3A

Identifier: GO:0043114
Parent terms: is a vascular process in circulatory system; is a regulation of biological quality; part of blood circulation
Child terms with annotated genes: negative regulation of vascular permeability (6); positive regulation of vascular permeability (7); regulation of blood-brain barrier permeability (3)
